polyol transmembrane transport (GO:0015791)
Mus musculus, miEAA, GO Annotations indirect mature

microRNAs (8):
- mmu-miR-181a-5p
- mmu-miR-3473c
- mmu-miR-181d-5p
- mmu-miR-181c-5p
- mmu-miR-1298-5p
- mmu-miR-181b-5p
- mmu-miR-664-3p
- mmu-miR-136-5p
